Organism: Bos taurus
Source: Gene Ontology annotations
Aspect: molecular function
Evidence codes: IEA electronic annotation

Genes annotated directly (2):
- APEX1 (apurinic/apyrimidinic endodeoxyribonuclease 1): enables, IEA
- DNA2 (DNA replication helicase/nuclease 2): enables, IEA

GO term: deoxyribonuclease (pyrimidine dimer) activity
Catalysis of the endonucleolytic cleavage near pyrimidine dimers to products with 5'-phosphate.
Identifier: GO:0033892
Parent terms: is a DNA endonuclease activity; is a hydrolase activity, acting on ester bonds
